Relations of Homo sapiens PWP1 in curated interaction databases, through Pathway Commons

PWP1 interacts with ACACB (BioGRID) [PMID 37689310]; ANK3 (IntAct/BioGRID) [PMID 28514442, 33961781]; APP (BioGRID) [PMID 21832049]; ARIH2 (BioGRID) [PMID 31253590]; ASH2L (BioGRID) [PMID 23508102]; ATG16L1 (BioGRID) [PMID 30196744]; AXL (IntAct/BioGRID) [PMID 35384245]; BLM (BioGRID) [PMID 24239288]; BRD7 (BioGRID) [PMID 30940648]; C9orf72 (IntAct) [PMID 29950492]; CAND1 (IntAct/BioGRID) [PMID 21145461]; CDK7 (IntAct/BioGRID) [PMID 29568061]; CFTR (IntAct) [PMID 36012204]; CGAS (BioGRID) [PMID 30471916]; CHEK2 (IntAct/BioGRID) [PMID 34591612]; CIT (BioGRID) [PMID 31586073]; COPS5 (IntAct/BioGRID) [PMID 21145461]; COPS6 (IntAct/BioGRID) [PMID 21145461]; CUL1 (IntAct/BioGRID) [PMID 21145461]; CUL3 (IntAct/BioGRID) [PMID 21145461]; CUL4A (IntAct/BioGRID) [PMID 17079684, 19295130, 21145461, 31973889, 33355139]; CUL4B (BioGRID) [PMID 31973889]; DAPK1 (IntAct/BioGRID) [PMID 29513927]; DCAF1 (BioGRID) [PMID 33355139]; DDA1 (BioGRID) [PMID 19295130].
PWP1 interacts with DDB1 (BioGRID) [PMID 17079684]; DDRGK1 (BioGRID) [PMID 32807901]; DDX10 (BioGRID) [PMID 26344197]; DDX18 (BioGRID) [PMID 26344197]; DDX24 (BioGRID) [PMID 26344197]; DOT1L (BioGRID) [PMID 35850772]; DPP4 (BioGRID) [PMID 34709727]; DRG1 (BioGRID) [PMID 35271311]; ECT2 (BioGRID) [PMID 31586073]; EFTUD2 (BioGRID) [PMID 28515276]; EGFR (IntAct/BioGRID) [PMID 35384245]; ELF1 (IntAct/BioGRID) [PMID 35140242]; ELK3 (IntAct/BioGRID) [PMID 35140242]; EN1 (IntAct/BioGRID) [PMID 35140242]; EP300 (BioGRID) [PMID 33742100]; EPHA1 (IntAct/BioGRID) [PMID 35384245]; EPHB4 (IntAct/BioGRID) [PMID 35384245]; ERBB3 (IntAct/BioGRID) [PMID 35384245]; ESR1 (IntAct/BioGRID) [PMID 31527615]; ESR2 (IntAct/BioGRID) [PMID 21182203, 29509190]; ETV3 (IntAct/BioGRID) [PMID 35140242]; FAS (BioGRID) [PMID 34917906]; FBL (IntAct/BioGRID) [PMID 26344197, 29568061]; FBXW7 (BioGRID) [PMID 36159747]; FLNA (BioGRID) [PMID 37689310].
PWP1 interacts with FLT1 (IntAct/BioGRID) [PMID 35384245]; FLT3 (IntAct/BioGRID) [PMID 35384245]; FN3KRP (BioGRID) [PMID 37689310]; FOXA1 (BioGRID) [PMID 27926873]; FTSJ3 (BioGRID) [PMID 26344197]; FZR1 (BioGRID) [PMID 33306668]; GABARAP (IntAct) [PMID 20562859]; GABARAPL1 (IntAct) [PMID 20562859]; GABARAPL2 (IntAct) [PMID 20562859]; GTPBP4 (BioGRID) [PMID 26344197]; H3C1 (IntAct/BioGRID) [PMID 29568061]; H3C10 (IntAct/BioGRID) [PMID 29568061]; H3C11 (IntAct/BioGRID) [PMID 29568061]; H3C12 (IntAct/BioGRID) [PMID 29568061]; H3C2 (IntAct/BioGRID) [PMID 29568061]; H3C3 (IntAct/BioGRID) [PMID 29568061]; H3C4 (IntAct/BioGRID) [PMID 29568061]; H3C6 (IntAct/BioGRID) [PMID 29568061]; H3C7 (IntAct/BioGRID) [PMID 29568061]; H3C8 (IntAct/BioGRID) [PMID 29568061]; HABP4 (BioGRID) [PMID 28695742]; HBP1 (BioGRID) [PMID 29911972]; HNF4A (BIND) [PMID 14988562]; HOXA3 (IntAct/BioGRID) [PMID 20211142]; HSCB (IntAct/BioGRID) [PMID 28380382].
PWP1 interacts with HSPA5 (BioGRID) [PMID 20028516]; IFI16 (IntAct/BioGRID) [PMID 25665578, 25693804]; IPO5 (BioGRID) [PMID 35271311, 37689310]; IRF9 (IntAct/BioGRID) [PMID 35140242]; JUN (IntAct) [PMID 25609649]; KDR (IntAct/BioGRID) [PMID 35384245]; KIF14 (BioGRID) [PMID 31586073]; KLF12 (IntAct/BioGRID) [PMID 35140242]; KLF15 (IntAct/BioGRID) [PMID 35140242]; KLF16 (IntAct/BioGRID) [PMID 35140242]; KLF5 (IntAct/BioGRID) [PMID 35140242]; KLF6 (IntAct/BioGRID) [PMID 35140242]; KLF8 (IntAct/BioGRID) [PMID 35140242]; KLF9 (IntAct/BioGRID) [PMID 35140242]; LARP7 (BioGRID) [PMID 26725010, 29845934]; LGALS13 (IntAct/BioGRID) [PMID 28514442, 33961781]; LHX1 (IntAct/BioGRID) [PMID 35140242]; LHX2 (IntAct/BioGRID) [PMID 35140242]; LHX4 (IntAct/BioGRID) [PMID 35140242]; LIN28A (IntAct/BioGRID) [PMID 24778252, 34816099]; LMTK3 (IntAct/BioGRID) [PMID 35384245]; LTK (IntAct/BioGRID) [PMID 35384245]; LYAR (IntAct) [PMID 17353931]; MAX (BIND) [PMID 12808131]; MEN1 (BioGRID) [PMID 35850772].
PWP1 interacts with MNDA (IntAct/BioGRID) [PMID 25665578]; MYC (BIND/BioGRID) [PMID 12808131, 35013218]; MYCN (BioGRID) [PMID 35013218]; NCL (BioGRID) [PMID 27049334]; NEDD8 (IntAct/BioGRID) [PMID 21145461]; NFATC4 (IntAct/BioGRID) [PMID 35140242]; NFYA (IntAct/BioGRID) [PMID 20211142]; NOP56 (BioGRID) [PMID 12777385]; NPM1 (BioGRID) [PMID 26186194, 35271311]; NR2C2 (BioGRID) [PMID 30463901]; NR3C1 (BioGRID) [PMID 28611094]; NUPR1 (BioGRID) [PMID 32780723]; OBSL1 (BioGRID) [PMID 31343991]; OGT (BioGRID) [PMID 32994395]; PES1 (BioGRID) [PMID 26344197]; PIK3R3 (IntAct) [PMID 25814554]; PPP1CC (BioGRID) [PMID 30344098]; PPP2R2A (BioGRID) [PMID 37689310]; PRDX2 (BioGRID) [PMID 37689310]; PRKN (BioGRID) [PMID 35256949, 35509820]; PRR11 (BioGRID) [PMID 26186194]; PSG2 (BioGRID) [PMID 20028516]; PSKH1 (IntAct/BioGRID) [PMID 32707033]; PTPN11 (IntAct) [PMID 35384245]; PTPN6 (BioGRID) [PMID 28675297].
PWP1 interacts with PTPRR (IntAct/BioGRID) [PMID 31980649]; PUM3 (BioGRID) [PMID 26344197]; RAF1 (BioGRID) [PMID 36244648]; RANBP9 (BioGRID) [PMID 35833506]; RARA (BioGRID) [PMID 26186194, 35271311]; RBM34 (BioGRID) [PMID 26344197]; RBM8A (BioGRID) [PMID 35271311]; RC3H1 (BioGRID) [PMID 30209976]; RC3H2 (BioGRID) [PMID 30209976]; RNF113A (BioGRID) [PMID 35819319]; RNF2 (BioGRID) [PMID 24457600]; RPL15 (IntAct/BioGRID) [PMID 28514442, 33961781]; RPL5 (BioGRID) [PMID 26344197]; RPL7A (BioGRID) [PMID 33961781]; RPS6 (IntAct/BioGRID) [PMID 29568061]; RYK (IntAct/BioGRID) [PMID 35384245]; SERBP1 (BioGRID) [PMID 28695742]; SIRT6 (BioGRID) [PMID 34244565]; SIRT7 (BioGRID) [PMID 22586326]; SMURF1 (BIND/HPRD) [PMID 15761153]; SNRNP70 (BioGRID) [PMID 29802200]; SNW1 (IntAct) [PMID 20467437]; SOX15 (IntAct/BioGRID) [PMID 35140242]; SOX17 (IntAct/BioGRID) [PMID 35140242]; SOX2 (IntAct/BioGRID) [PMID 23667531, 34732716, 35140242].
PWP1 interacts with SOX4 (IntAct/BioGRID) [PMID 35140242]; SP7 (IntAct/BioGRID) [PMID 35140242]; SQSTM1 (BioGRID) [PMID 30581152]; SRP19 (BioGRID) [PMID 35271311]; SRPK1 (IntAct/BioGRID) [PMID 32707033]; SRPK2 (IntAct/BioGRID) [PMID 32707033]; SRPK3 (IntAct/BioGRID) [PMID 32707033]; SSBP1 (BioGRID) [PMID 20028516]; STAT4 (IntAct/BioGRID) [PMID 35140242]; STAU1 (BioGRID) [PMID 29395067, 30948266]; TAF1 (BIND) [PMID 12808131]; TCAF1 (IntAct/BioGRID) [PMID 28514442, 33961781]; TEK (IntAct/BioGRID) [PMID 35384245]; TLX2 (IntAct/BioGRID) [PMID 35140242]; TLX3 (IntAct/BioGRID) [PMID 35140242]; TNS2 (IntAct) [PMID 25814554]; TOP1 (BioGRID) [PMID 26344197]; TP53 (BioGRID) [PMID 32807901]; TRIM11 (BioGRID) [PMID 34767673]; TRIM67 (BioGRID) [PMID 36215168]; TSPYL5 (IntAct/BioGRID) [PMID 24981860]; TUBG1 (IntAct/BioGRID) [PMID 29568061]; TXNDC12 (BioGRID) [PMID 37689310]; UBE2O (BioGRID) [PMID 36273042]; UFL1 (BioGRID) [PMID 32807901].
PWP1 interacts with USP7 (BioGRID) [PMID 36243803]; UTP20 (BioGRID) [PMID 26344197]; WDR5 (BioGRID) [PMID 33472061]; YY1 (IntAct/BioGRID) [PMID 35140242]; ZBTB2 (BioGRID) [PMID 33301849]; ZC3H18 (BioGRID) [PMID 29298432]; ZRANB1 (BioGRID) [PMID 35944360].
PWP1 is in a complex with ACTA2 (CORUM) [PMID 12777385]; ACTG2 (CORUM) [PMID 12777385]; BRIX1 (CORUM) [PMID 12777385]; DDX21 (CORUM) [PMID 12777385]; DHX9 (CORUM) [PMID 12777385]; EBNA1BP2 (CORUM) [PMID 12777385]; EEF1A1 (CORUM) [PMID 12777385]; EEF2 (CORUM) [PMID 12777385]; FBL (CORUM) [PMID 12777385]; GNL3 (CORUM) [PMID 12777385]; H1-10 (CORUM) [PMID 12777385]; H1-3 (CORUM) [PMID 12777385]; H2BC14 (CORUM) [PMID 12777385]; HNRNPA1 (CORUM) [PMID 12777385]; HNRNPM (CORUM) [PMID 12777385]; HNRNPU (CORUM) [PMID 12777385]; IGF2BP1 (CORUM) [PMID 12777385]; ILF2 (CORUM) [PMID 12777385]; ILF3 (CORUM) [PMID 12777385]; LUC7L2 (CORUM) [PMID 12777385]; LYAR (CORUM) [PMID 12777385]; MYBBP1A (CORUM) [PMID 12777385]; NAP1L1 (CORUM) [PMID 12777385]; NCL (CORUM) [PMID 12777385]; NOLC1 (CORUM) [PMID 12777385].
PWP1 is in a complex with NOP56 (CORUM) [PMID 12777385]; NOP58 (CORUM) [PMID 12777385]; NPM1 (CORUM) [PMID 12777385]; RBM28 (CORUM) [PMID 12777385]; RPL10 (CORUM) [PMID 12777385]; RPL10A (CORUM) [PMID 12777385]; RPL11 (CORUM) [PMID 12777385]; RPL12 (CORUM) [PMID 12777385]; RPL13 (CORUM) [PMID 12777385]; RPL13A (CORUM) [PMID 12777385]; RPL14 (CORUM) [PMID 12777385]; RPL15 (CORUM) [PMID 12777385]; RPL17 (CORUM) [PMID 12777385]; RPL18 (CORUM) [PMID 12777385]; RPL18A (CORUM) [PMID 12777385]; RPL19 (CORUM) [PMID 12777385]; RPL21 (CORUM) [PMID 12777385]; RPL22 (CORUM) [PMID 12777385]; RPL23 (CORUM) [PMID 12777385]; RPL23A (CORUM) [PMID 12777385]; RPL24 (CORUM) [PMID 12777385]; RPL26 (CORUM) [PMID 12777385]; RPL27 (CORUM) [PMID 12777385]; RPL27A (CORUM) [PMID 12777385]; RPL28 (CORUM) [PMID 12777385].
PWP1 is in a complex with RPL29 (CORUM) [PMID 12777385]; RPL3 (CORUM) [PMID 12777385]; RPL30 (CORUM) [PMID 12777385]; RPL31 (CORUM) [PMID 12777385]; RPL32 (CORUM) [PMID 12777385]; RPL35 (CORUM) [PMID 12777385]; RPL35A (CORUM) [PMID 12777385]; RPL36 (CORUM) [PMID 12777385]; RPL36A (CORUM) [PMID 12777385]; RPL37A (CORUM) [PMID 12777385]; RPL39 (CORUM) [PMID 12777385]; RPL4 (CORUM) [PMID 12777385]; RPL5 (CORUM) [PMID 12777385]; RPL6 (CORUM) [PMID 12777385]; RPL7 (CORUM) [PMID 12777385]; RPL7A (CORUM) [PMID 12777385]; RPL8 (CORUM) [PMID 12777385]; RPL9 (CORUM) [PMID 12777385]; RPL9P7 (CORUM) [PMID 12777385]; RPL9P8 (CORUM) [PMID 12777385]; RPLP0 (CORUM) [PMID 12777385]; RPLP1 (CORUM) [PMID 12777385]; RPLP2 (CORUM) [PMID 12777385]; RPS11 (CORUM) [PMID 12777385]; RPS12 (CORUM) [PMID 12777385].
PWP1 is in a complex with RPS13 (CORUM) [PMID 12777385]; RPS14 (CORUM) [PMID 12777385]; RPS15 (CORUM) [PMID 12777385]; RPS15A (CORUM) [PMID 12777385]; RPS16 (CORUM) [PMID 12777385]; RPS17 (CORUM) [PMID 12777385]; RPS18 (CORUM) [PMID 12777385]; RPS2 (CORUM) [PMID 12777385]; RPS23 (CORUM) [PMID 12777385]; RPS24 (CORUM) [PMID 12777385]; RPS29 (CORUM) [PMID 12777385]; RPS3A (CORUM) [PMID 12777385]; RPS6 (CORUM) [PMID 12777385]; RPS7 (CORUM) [PMID 12777385]; RPS8 (CORUM) [PMID 12777385]; RPS9 (CORUM) [PMID 12777385]; RSL1D1 (CORUM) [PMID 12777385]; SCYL2 (CORUM) [PMID 12777385]; SLC25A5 (CORUM) [PMID 12777385]; SNU13 (CORUM) [PMID 12777385]; SRP14 (CORUM) [PMID 12777385]; SRPK1 (CORUM) [PMID 12777385]; TCOF1 (CORUM) [PMID 12777385]; TOP1 (CORUM) [PMID 12777385]; TUBA1A (CORUM) [PMID 12777385].
PWP1 is in a complex with TUBB1 (CORUM) [PMID 12777385]; TUFM (CORUM) [PMID 12777385]; U2AF1 (CORUM) [PMID 12777385]; U2AF2 (CORUM) [PMID 12777385]; YBX1 (CORUM) [PMID 12777385].